CCNE2
Homo sapiens, miEAA, NPInter mature

microRNAs (124):
hsa-miR-1225-3p, hsa-miR-1244, hsa-miR-1278, hsa-miR-1298-5p, hsa-miR-1301-3p, hsa-miR-1303, hsa-miR-1305, hsa-miR-130a-3p, hsa-miR-1323, hsa-miR-136-3p, hsa-miR-145-3p, hsa-miR-151a-3p, hsa-miR-153-3p, hsa-miR-15a-3p, hsa-miR-15b-3p, hsa-miR-15b-5p, hsa-miR-16-1-3p, hsa-miR-181b-3p, hsa-miR-18a-3p, hsa-miR-18b-5p, hsa-miR-195-3p, hsa-miR-196b-3p, hsa-miR-199a-3p, hsa-miR-199b-3p, hsa-miR-200a-3p,
hsa-miR-200b-3p, hsa-miR-208a-3p, hsa-miR-208b-3p, hsa-miR-21-3p, hsa-miR-219a-5p, hsa-miR-224-3p, hsa-miR-23a-3p, hsa-miR-23b-3p, hsa-miR-23c, hsa-miR-25-3p, hsa-miR-28-3p, hsa-miR-302a-3p, hsa-miR-302b-3p, hsa-miR-302c-3p, hsa-miR-302d-3p, hsa-miR-302e, hsa-miR-30a-3p, hsa-miR-30b-3p, hsa-miR-30c-1-3p, hsa-miR-30d-3p, hsa-miR-30e-3p, hsa-miR-31-3p, hsa-miR-3121-3p, hsa-miR-3129-5p, hsa-miR-3133,
hsa-miR-3149, hsa-miR-3164, hsa-miR-3167, hsa-miR-3189-3p, hsa-miR-3198, hsa-miR-32-3p, hsa-miR-3201, hsa-miR-33a-3p, hsa-miR-33b-3p, hsa-miR-363-3p, hsa-miR-367-3p, hsa-miR-370-3p, hsa-miR-372-3p, hsa-miR-373-3p, hsa-miR-376a-5p, hsa-miR-424-3p, hsa-miR-424-5p, hsa-miR-4262, hsa-miR-4266, hsa-miR-4280, hsa-miR-4282, hsa-miR-4294, hsa-miR-4309, hsa-miR-4318, hsa-miR-4325,
hsa-miR-4458, hsa-miR-4500, hsa-miR-4735-5p, hsa-miR-4782-5p, hsa-miR-488-3p, hsa-miR-497-3p, hsa-miR-498-5p, hsa-miR-501-3p, hsa-miR-503-3p, hsa-miR-503-5p, hsa-miR-511-5p, hsa-miR-513a-3p, hsa-miR-520a-3p, hsa-miR-520a-5p, hsa-miR-520b-3p, hsa-miR-520c-3p, hsa-miR-520d-3p, hsa-miR-520d-5p, hsa-miR-520e-3p, hsa-miR-520f-3p, hsa-miR-524-3p, hsa-miR-526b-3p, hsa-miR-548a-3p, hsa-miR-548b-3p, hsa-miR-548e-3p,
hsa-miR-548f-3p, hsa-miR-548k, hsa-miR-548o-3p, hsa-miR-548u, hsa-miR-548x-3p, hsa-miR-549a-3p, hsa-miR-556-3p, hsa-miR-561-3p, hsa-miR-577, hsa-miR-580-3p, hsa-miR-589-3p, hsa-miR-617, hsa-miR-628-3p, hsa-miR-633, hsa-miR-641, hsa-miR-643, hsa-miR-646, hsa-miR-654-3p, hsa-miR-708-3p, hsa-miR-876-3p, hsa-miR-877-3p, hsa-miR-9-3p, hsa-miR-92a-1-5p, hsa-miR-92b-3p
